Disease: autosomal dominant intellectual developmental disorder 57
Species: Rattus norvegicus
Database: Alliance of Genome Resources disease annotations
Description: An autosomal dominant intellectual developmental disorder that has material basis in heterozygous mutation in the TLK2 gene on chromosome 17q23.
Identifier: DOID:0061031
Synonyms: autosomal dominant mental retardation 57; INTELLECTUAL DISABILITY, AUTOSOMAL DOMINANT 57; MRD57
Parent terms: is a autosomal dominant intellectual developmental disorder
Evidence codes: IEA electronic annotation

Associated genes (1):
- Tlk2 (tousled-like kinase 2): implicated via orthology, IEA based on TLK2 (Hsa)
